TP-472
Homo sapiens, Probes & Drugs

Targets (5):
- BRD7 (bromodomain containing 7): inhibitor; biochemical pActivity 6.47
- BRD9 (bromodomain containing 9): inhibitor; biochemical pActivity 7.48; cellular pActivity 6.5
- BRPF1 (bromodomain and PHD finger containing 1): biochemical pActivity 5.65
- CECR2 (CECR2 histone acetyl-lysine reader): biochemical pActivity 5.62
- CREBBP (CREB binding lysine acetyltransferase): biochemical pActivity 5.46
